Organism: Canis lupus familiaris
Source: Gene Ontology annotations
Aspect: cellular component
Evidence codes: IBA biological aspect of ancestor; IEA electronic annotation; ISS sequence or structural similarity

Genes annotated directly (1):
- TEKT1 (tektin 1): located in, ISS

Genes annotated directly: located in, IEA (18):
- CFAP52 (cilia and flagella associated protein 52)
- CIMIP2B
- PIERCE1
- CFAP53 (cilia and flagella associated protein 53)
- TUBB4B (tubulin beta 4B class IVb)
- RIBC2 (RIB43A domain with coiled-coils 2)
- EFHC1 (EF-hand domain containing 1)
- TEKT3 (tektin 3)
- MNS1 (meiosis specific nuclear structural 1)
- CFAP161 (cilia and flagella associated protein 161)
- CIMIP2C
- CFAP276 (cilia and flagella associated protein 276)
- CFAP95 (cilia and flagella associated protein 95)
- KIF9 (kinesin family member 9)
- PACRG (parkin coregulated)
- CFAP77 (cilia and flagella associated protein 77)
- PIERCE2
- SPACA9 (sperm acrosome associated 9)

Genes annotated directly: is active in, IBA | located in, IEA (12):
- ENKUR (enkurin, TRPC channel interacting protein)
- NME7 (NME/NM23 family member 7)
- SPAG8 (sperm associated antigen 8)
- CFAP107 (cilia and flagella associated protein 107)
- CFAP20 (cilia and flagella associated protein 20)
- CEP162 (centrosomal protein 162)
- EFHB (EF-hand domain family member B)
- EFHC2 (EF-hand domain containing 2)
- TTC30A (tetratricopeptide repeat domain 30A)
- SAXO2
- SAXO1
- CFAP210 (cilia and flagella associated protein 210)

Further genes annotated to more specific terms (12):
- SPMIP9
- TEKT5 (tektin 5)
- SPMIP8
- SPMIP6
- RIBC1 (RIB43A domain with coiled-coils 1)
- SPMIP10
- TEKTL1 (tektin like 1)
- SPMIP11
- CIMIP2A
- TEKTIP1 (tektin bundle interacting protein 1)
- DUSP21 (dual specificity phosphatase 21)
- CFAP90 (cilia and flagella associated protein 90)

GO term: axonemal microtubule
A microtubule in the axoneme of a eukaryotic cilium or flagellum; an axoneme contains nine modified doublet microtubules, which may or may not surround a pair of single microtubules.
Identifier: GO:0005879
Parent terms: is a cytoplasmic microtubule; part of axoneme
Child terms with annotated genes: A axonemal microtubule (31)
